# Breast_Troester06_120genes-down-DOX-ZR75-1

Organism: Homo sapiens
Source: GeneSigDB
Tissue: Breast
Study organism: Human
Platform: Agilent_Human1A
Source paper: PMID 17150101, TableS1m1

120 negative significant genes in DOX-treated ZR-75-1 cells removed AGI_HUM1_OLIGO from probe id column  splitted right column into Description and GeneBank/RefSeq Id

Genes (88):
- MLLT11 (MLLT11 transcription factor 7 cofactor)
- FBRS (fibrosin)
- LIMK2 (LIM domain kinase 2)
- TP53INP1 (tumor protein p53 inducible nuclear protein 1)
- SAT1 (spermidine/spermine N1-acetyltransferase 1)
- SERINC4 (serine incorporator 4)
- SESN1 (sestrin 1)
- TIGAR (TP53 induced glycolysis regulatory phosphatase)
- IER3 (immediate early response 3)
- CYP4B1 (cytochrome P450 family 4 subfamily B member 1)
- YPEL5 (yippee like 5)
- GASK1B (golgi associated kinase 1B)
- TP53I3 (tumor protein p53 inducible protein 3)
- ESPN (espin)
- NFKBIZ (NFKB inhibitor zeta)
- APH1B (aph-1B gamma-secretase subunit)
- VTCN1 (V-set domain containing T cell activation inhibitor 1)
- INPP5D (inositol polyphosphate-5-phosphatase D)
- SH3BGRL (SH3 domain binding glutamate rich protein like)
- AMIGO2 (adhesion molecule with Ig like domain 2)
- SEPTIN9 (septin 9)
- FAS (Fas cell surface death receptor)
- NFKBIA (NFKB inhibitor alpha)
- ATP6V0E1 (ATPase H+ transporting V0 subunit e1)
- NFX1 (nuclear transcription factor, X-box binding 1)
- RPS27L (ribosomal protein S27 like)
- TAP1 (transporter 1, ATP binding cassette subfamily B member)
- TMEM68 (transmembrane protein 68)
- TFF3 (trefoil factor 3)
- DUSP5 (dual specificity phosphatase 5)
- TDO2 (tryptophan 2,3-dioxygenase)
- TNFRSF10C (TNF receptor superfamily member 10c)
- ATOSA (atos homolog A)
- TP53TG1 (TP53 target 1)
- CCNG1 (cyclin G1)
- FDXR (ferredoxin reductase)
- PPP2CB (protein phosphatase 2 catalytic subunit beta)
- CEBPD (CCAAT enhancer binding protein delta)
- NLGN1 (neuroligin 1)
- AMZ2 (archaelysin family metallopeptidase 2)
- KYNU (kynureninase)
- MGST2 (microsomal glutathione S-transferase 2)
- TNFRSF10B (TNF receptor superfamily member 10b)
- H4C12 (H4 clustered histone 12)
- EFNA1 (ephrin A1)
- XG (Xg glycoprotein (Xg blood group))
- CSRNP2 (cysteine and serine rich nuclear protein 2)
- AC109322.3
- GADD45A (growth arrest and DNA damage inducible alpha)
- GOLGB1 (golgin B1)
- GALNT2 (polypeptide N-acetylgalactosaminyltransferase 2)
- OPTN (optineurin)
- THRSP (thyroid hormone responsive)
- ACTA2 (actin alpha 2, smooth muscle)
- SEZ6L2 (seizure related 6 homolog like 2)
- PRODH (proline dehydrogenase 1)
- ANXA4 (annexin A4)
- SUPT5H (SPT5 homolog, DSIF elongation factor subunit)
- STOM (stomatin)
- RHOC (ras homolog family member C)
- CDKN1A (cyclin dependent kinase inhibitor 1A)
- NCOR2 (nuclear receptor corepressor 2)
- PLEKHF2 (pleckstrin homology and FYVE domain containing 2)
- MICAL2 (microtubule associated monooxygenase, calponin and LIM domain containing 2)
- DHRS2 (dehydrogenase/reductase 2)
- SST (somatostatin)
- AR (androgen receptor)
- GDF15 (growth differentiation factor 15)
- PLK2 (polo like kinase 2)
- ABCA12 (ATP binding cassette subfamily A member 12)
- TFF1 (trefoil factor 1)
- MAP3K8 (mitogen-activated protein kinase kinase kinase 8)
- EEIG1 (estrogen-induced osteoclastogenesis regulator 1)
- NTPCR (nucleoside-triphosphatase, cancer-related)
- COL4A5 (collagen type IV alpha 5 chain)
- NINJ1 (ninjurin 1)
- SULF2 (sulfatase 2)
- MED16 (mediator complex subunit 16)
- SGSH (N-sulfoglucosamine sulfohydrolase)
- FURIN (furin, paired basic amino acid cleaving enzyme)
- ZNF337 (zinc finger protein 337)
- ABCC2 (ATP binding cassette subfamily C member 2)
- PRKX (protein kinase cAMP-dependent X-linked catalytic subunit)
- PHLDA3 (pleckstrin homology like domain family A member 3)
- CPEB4 (cytoplasmic polyadenylation element binding protein 4)
- MDM2 (MDM2 proto-oncogene)
- HMOX1 (heme oxygenase 1)
- BTG2 (BTG anti-proliferation factor 2)
